Gene set: Retrolental Blood MP:0014087
Species: Mus musculus
Database: Enrichr library MGI Mammalian Phenotype Level 4 2024
Set type: genes associated with a phenotype
Resource: http://www.informatics.jax.org/

Genes (9):
Adcy9, Camsap3, Col4a2, Crim1, Cyp11a1, Ehbp1l1, Npat, Rala, Slc5a7
